Organism: Homo sapiens
Source: miEAA, NPInter mature

microRNAs (30):
- hsa-miR-149-3p
- hsa-miR-1321
- hsa-miR-486-3p
- hsa-miR-3179
- hsa-miR-4270
- hsa-miR-515-3p
- hsa-miR-1258
- hsa-miR-1972
- hsa-miR-1303
- hsa-miR-3126-3p
- hsa-miR-409-3p
- hsa-miR-613
- hsa-miR-637
- hsa-miR-1825
- hsa-miR-455-3p
- hsa-miR-4260
- hsa-miR-127-3p
- hsa-miR-665
- hsa-miR-7-2-3p
- hsa-miR-206
- hsa-miR-744-3p
- hsa-miR-185-3p
- hsa-miR-205-3p
- hsa-miR-765
- hsa-miR-338-3p
- hsa-miR-1275
- hsa-miR-1289
- hsa-miR-1-3p
- hsa-miR-571
- hsa-miR-3155a

microRNA set: SH3BGRL3
